# phosphatidylcholine lysophospholipase A1 activity

Organism: Sus scrofa
Source: Gene Ontology annotations
Aspect: molecular function
Evidence codes: IBA biological aspect of ancestor; IEA electronic annotation

Catalysis of the reaction: a 1-acyl-sn-glycero-3-phosphocholine + H2O = a fatty acid + H+ + sn-glycerol 3-phosphocholine.

Genes annotated directly (8):
- GDPD3 (glycerophosphodiester phosphodiesterase domain containing 3): enables, IBA
- PNPLA6 (patatin like phospholipase domain containing 6): enables, IEA; IBA
- ENPP2 (ectonucleotide pyrophosphatase/phosphodiesterase 2): enables, IBA; IEA
- PNPLA7 (patatin like phospholipase domain containing 7): enables, IEA; IBA
- GDPD1 (glycerophosphodiester phosphodiesterase domain containing 1): enables, IBA
- PLB1 (phospholipase B1): enables, IEA; IBA
- LYPLA1 (lysophospholipase 1): enables, IBA
- LYPLA2 (lysophospholipase 2): enables, IBA; IEA

Genes annotated directly: enables, IEA (11):
- ABHD12 (abhydrolase domain containing 12, lysophospholipase)
- GDE1 (glycerophosphodiester phosphodiesterase 1)
- LIPC (lipase C, hepatic type)
- PLA2G15 (phospholipase A2 group XV)
- PLA2G4A (phospholipase A2 group IVA)
- PLA2G4B (phospholipase A2 group IVB)
- PLA2G4D (phospholipase A2 group IVD)
- PLA2G4E (phospholipase A2 group IVE)
- PLA2G4F (phospholipase A2 group IVF)
- PLA2G6 (phospholipase A2 group VI)
- PNPLA8 (patatin like phospholipase domain containing 8)

Identifier: GO:0004622
Synonyms: phosphatidylcholine lysophospholipase A1-type activity
Parent terms: is a lysophospholipase A1 activity
